Organism: Homo sapiens
Source: Alliance of Genome Resources disease annotations
Evidence codes: IAGP association of genotype and phenotype; IEA electronic annotation

Associated genes (1):
- OTOA (otoancorin): implicated via orthology, IEA based on Otoa (Mmu) | implicated, IAGP

Disease: autosomal recessive nonsyndromic deafness 22
An autosomal recessive nonsyndromic deafness that is characterized by prelingual onset with severe to profound, stable hearing loss and has material basis in mutation in the OTOA gene on chromosome 16p12.
Identifier: DOID:0110480
Synonyms: autosomal recessive deafness 22; autosomal recessive nonsyndromic hearing loss 22; DFNB22; OTOA-related condition; OTOA-RELATED DISORDERS
Parent terms: is a autosomal recessive nonsyndromic deafness
